# RNA N6-methyladenosine methyltransferase complex

Organism: Xenopus tropicalis
Source: Gene Ontology annotations
Aspect: cellular component
Evidence codes: IBA biological aspect of ancestor; IEA electronic annotation; ISS sequence or structural similarity

A RNA methyltransferase complex that catalyzes the post-transcriptional methylation of adenosine to form N6-methyladenosine (m6A). In budding yeast, the MIS complex consists of Mum2p, Ime4p and Slz1p. In vertebrates, the complex consists of METTL3, METTL14 and associated components WTAP, ZC3H13, VIRMA, CBLL1/HAKAI and in some cases of RBM15 (RBM15 or RBM15B).

Genes annotated directly (5):
- mettl14 (methyltransferase 14, N6-adenosine-methyltransferase non-catalytic subunit): part of, ISS; IEA; IBA
- virma (vir like m6A methyltransferase associated): part of, IBA
- wtap (WT1 associated protein): part of, ISS
- cbll1 (Cbl proto-oncogene-like 1, E3 ubiquitin protein ligase): part of, IEA
- mettl3 (methyltransferase 3, N6-adenosine-methyltransferase complex catalytic subunit): part of, IBA

Identifier: GO:0036396
Synonyms: Mum2, Ime4, and Slz1 complex; WMM complex
Parent terms: is a methyltransferase complex
